Kinase: Akt1 (AKT serine/threonine kinase 1)
Species: Rattus norvegicus
Database: PTMsigDB
Category: kinase substrate sites curated by PhosphoSitePlus

Substrates and sites (15):
- Acin1 (apoptotic chromatin condensation inducer 1): S1180
- Bad (BCL2-associated agonist of cell death): S137
- Bcl2l1 (Bcl2-like 1): S106
- D3ZH75: T247
- Foxo1 (forkhead box O1): T24; S313; S250
- Foxo3 (forkhead box O3): S252; T32
- Gsk3b (glycogen synthase kinase 3 beta): S9
- Irs1 (insulin receptor substrate 1): S522
- Nos3 (nitric oxide synthase 3): S1176
- P48679: S404
- Pln (phospholamban): S16
- Prkaa1 (protein kinase AMP-activated catalytic subunit alpha 1): S496
- Prkaa2 (protein kinase AMP-activated catalytic subunit alpha 2): S491
- Raf1 (Raf-1 proto-oncogene, serine/threonine kinase): S259
- Rps6 (ribosomal protein S6): S235; S236
